Organism: Homo sapiens
Source: ChEA3 tissue library, endocrine glands
Content: genes co-expressed with the factor in samples of this tissue

Co-expressed genes (300):
CTC-454I21.3, AB019441.29, KRTAP9-6, RP11-25I15.1, FTH1P12, FAM186A, RPS26P11, PMCHL2, GAPDHP58, AC145141.1, RDH5, RP11-220D10.1, AC063976.7, RP1-278E11.3, FLJ42102, SLC47A2, RPL7AP30, RPL10P1, RP11-444E17.6, AC023491.2, RPL10AP1, RP11-577N1.2, RP11-142L4.3, FGF4, RP5-972B16.2,
AC138744.2, RP11-748H22.1, HMGN2P7, RP11-214O14.1, CTD-2179L22.1, SOCS5P4, CTD-2576F9.1, AC068137.13, FTH1P2, HBZ, TPTE2P2, SNX29P2, SLC5A10, RPL7AP8, TDRD3, TMEM236, RSPH10B2, RSPH10B, CES3, DBF4B, CYP3A4, UBBP1, RP5-827C21.1, NACA4P, AP000936.1,
ASB9, CHTF8, ARHGAP42P4, PA2G4P2, PRLHR, EFCAB3, GAPDHP70, RPL23P11, ARHGAP4, MEI1, R3HDM4, WNT7A, RP11-74M13.4, TMEM70, MROH8, RP11-557J10.3, PNKD, DPY19L1P1, CABYR, ADAM29, LY9, OGN, ELP6, CTD-2245F17.3, EPM2A,
ZNF846, MTND6P22, TAL1, RP11-644F5.10, RP11-69H7.2, IMMP1L, TFPT, AC110926.4, RUNDC1, FYB2, SYNJ2BP-COX16, MDS2, COQ5, NINJ2, RNASEH1, C2CD4A, OMD, DYNLRB1, PRR5, ZNF669, ARL6IP6, NR1H4, AC018738.2, MEST, AC107983.4,
MRPL54, RASSF9, ERCC1, HUNK, ZNF99, B4GALT3, MRPS14, ADIPOR1, POM121L7P, DBF4, ZNF100, ASB11, SURF2, HES2, NUDCD2, ZNF470, MYCBP, AIRIM, TAFA5, FIS1, FAM217B, TSPAN31, CDKN2D, MTCO1P25, AC144530.1,
TNFRSF9, CEACAM8, RPS20P22, RAB26, RP11-571F15.3, GAPDHP1, CSMD2, EXOSC8, ZNF543, TUBB4AP1, USHBP1, ZNF233, MTSS2, RP11-507M3.1, PDZK1IP1, GPR155, SETDB2, TMEM205, GAPDHP65, CSMD3, RPS26P3, GUSBP3, RPS4XP22, SLC16A4, RPS19BP1,
LRTOMT, NCAM1, HYKK, TMSB15B, ETF1P2, GOT1, RP11-438J1.1, ALAS2, MYCBPAP, MRPL30, INHBE, CATSPERH, RP3-449O17.1, RPL10P15, ESCO1, EGFL8, RPL5P5, KB-1980E6.2, PRR23C, CTSV, AP1M1, FMC1, DELEC1, MYLK3, CTC-260F20.3,
ACKR2, HOGA1, RNASE10, MROH7-TTC4, IL21R, ZNF596, FAXC, ALPP, ABI1, ZFPL1, CCL16, GTF2IP11, MAST1, PNMA2, EEF1A1P6, ARPIN, RPL6P27, FTH1P8, USE1, SPINK1, NDUFA13, C9orf85, MAGEB10, GALNT6, TIMM13,
C17orf75, ZNF343, ZCCHC3, RPL7P47, RP11-613M10.8, TMEM78, RHOBTB1, TDP2, RWDD2B, RFX4, FCAR, RTRAF, ECSIT, ZNF234, ZNF708, STRA13, HSP90AB7P, TENT5C, PCDHB2, HBD, POTEKP, RP3-486I3.4, RPL3P2, AMDHD1, RP11-64C12.3,
NCBP3, MFSD11, SAMTOR, RAD51D, BTBD8, ST20, TSPAN7, LRRC37A5P, ADH4, SLC12A9, FAM78A, CDPF1, MED17, EEF1A1P16, GUSBP2, STK17A, MTRFR, KIF5C, CFAP300, C9orf78, RNFT2, FPGT, LRRD1, RP11-51O6.1, RAB38,
ZNF225, MKRN1, RP5-864K19.6, CRLF2, RNF215, STMND1, AP000281.1, FBLN7, NQO2, CCDC159, NAPA, HSPB9, ZFP42, RP11-124L9.1, AC083899.1, CA2, TMEM220, FOXI3, TMC2, NME1, MAGI2, AC006386.1, AC012005.1, HEXIM1, ZBTB3,
RPL3P6, GSPT1, SMIM8, OR7D2, FRG2, NCF1, SWSAP1, EEF1A1P9, CHST9, CAMTA1, DNAAF10, SCAI, DNAAF1, LRRN4CL, RXYLT1, XXBAC-BCX105G6.12, DET1, RP11-57C13.5, TTPAL, HMGN2P17, AC069542.1, ZNF542P, RP11-134K1.2, OLA1P3, ZNF224

Transcription factor: ZNF585A (zinc finger protein 585A)
